Phenotype: Unusual gastrointestinal infection
Species: Homo sapiens
Database: Human Phenotype Ontology gene annotations
Identifier: HP:0032166
Synonyms: Unusual GI infection
Parent terms: is a Functional abnormality of the gastrointestinal tract; is a Unusual infection by anatomical site
Child terms with annotated genes: Cholecystitis (22); Recurrent infection of the gastrointestinal tract (41); Unusual liver infection (17); Unusual infectious colitis (1)

Genes with this phenotype in their diseases (1):
- PNP (purine nucleoside phosphorylase): Purine nucleoside phosphorylase deficiency (ORPHA:760, frequent)

Further genes annotated to more specific terms (73):
- ABCB11 (ATP binding cassette subfamily B member 11)
- ABCB4 (ATP binding cassette subfamily B member 4)
- ADAM17 (ADAM metallopeptidase domain 17)
- ADAT3 (adenosine deaminase tRNA specific 3)
- AICDA (activation induced cytidine deaminase)
- ALDOA (aldolase, fructose-bisphosphate A)
- APC (APC regulator of Wnt signaling pathway)
- ARSA (arylsulfatase A)
- ATP8B1 (ATPase phospholipid transporting 8B1)
- AXIN1 (axin 1)
- BLM (BLM RecQ like helicase)
- BTK (Bruton tyrosine kinase)
- C1GALT1C1 (C1GALT1 specific chaperone 1)
- CALR (calreticulin)
- CARMIL2 (capping protein regulator and myosin 1 linker 2)
- CASP8 (caspase 8)
- CD3E (CD3 epsilon subunit of T-cell receptor complex)
- CD3G (CD3 gamma subunit of T-cell receptor complex)
- CIITA (class II major histocompatibility complex transactivator)
- CLPB (ClpB family mitochondrial disaggregase)
- COG4 (component of oligomeric golgi complex 4)
- CORIN (corin, serine peptidase)
- CTNNB1 (catenin beta 1)
- DCLRE1C (DNA cross-link repair 1C)
- DOCK11 (dedicator of cytokinesis 11)
- ELANE (elastase, neutrophil expressed)
- F5 (coagulation factor V)
- FLT1 (fms related receptor tyrosine kinase 1)
- FOXN1 (forkhead box N1)
- FOXP3 (forkhead box P3)
- GFI1 (growth factor independent 1 transcriptional repressor)
- GPI (glucose-6-phosphate isomerase)
- HK1 (hexokinase 1)
- IFNGR1 (interferon gamma receptor 1)
- IGF2R (insulin like growth factor 2 receptor)
- IGHG2 (immunoglobulin heavy constant gamma 2 (G2m marker))
- IGKC (immunoglobulin kappa constant)
- IL21R (interleukin 21 receptor)
- IRF9 (interferon regulatory factor 9)
- JAK2 (Janus kinase 2)
- JAK3 (Janus kinase 3)
- MAN2B1 (mannosidase alpha class 2B member 1)
- MECP2 (methyl-CpG binding protein 2)
- MET (MET proto-oncogene, receptor tyrosine kinase)
- NBN (nibrin)
- NFKB2 (nuclear factor kappa B subunit 2)
- NFKBIA (NFKB inhibitor alpha)
- NR1H4 (nuclear receptor subfamily 1 group H member 4)
- PAN2 (poly(A) specific ribonuclease subunit PAN2)
- PDGFRL (platelet derived growth factor receptor like)
- PIK3CA (phosphatidylinositol-4,5-bisphosphate 3-kinase catalytic subunit alpha)
- PKLR (pyruvate kinase L/R)
- PNPLA2 (patatin like domain 2, triacylglycerol lipase)
- POT1 (protection of telomeres 1)
- PSAP (prosaposin)
- RFX5 (regulatory factor X5)
- RFXANK (regulatory factor X associated ankyrin containing protein)
- RFXAP (regulatory factor X associated protein)
- SEC61A1 (SEC61 translocon subunit alpha 1)
- SLC35C1 (solute carrier family 35 member C1)
- SP110 (SP110 nuclear body protein)
- SPINK5 (serine peptidase inhibitor Kazal type 5)
- SRP19 (signal recognition particle 19)
- STOX1 (storkhead box 1)
- TAP2 (transporter 2, ATP binding cassette subfamily B member)
- TCIRG1 (T cell immune regulator 1, ATPase H+ transporting V0 subunit a3)
- TFE3 (transcription factor binding to IGHM enhancer 3)
- TMEM63B (transmembrane protein 63B)
- TNFRSF13B (TNF receptor superfamily member 13B)
- TP53 (tumor protein p53)
- TPI1 (triosephosphate isomerase 1)
- VPS33A (VPS33A core subunit of CORVET and HOPS complexes)
- ZAP70 (zeta chain of T cell receptor associated protein kinase 70)
